Organism: Homo sapiens
Source: miEAA, miRPathDB Reactome mature

microRNAs (8):
- hsa-miR-331-3p
- hsa-miR-653-5p
- hsa-miR-324-5p
- hsa-miR-651-3p
- hsa-miR-1246
- hsa-miR-4643
- hsa-miR-493-3p
- hsa-miR-92a-3p

microRNA set: Hedgehog 'off' state
